Compound: 2-Bromohexadecanoic acid
Species: Homo sapiens
Database: DSigDB
Evidence: PubChem bioassay activity

Targets (6):
- PPARD (peroxisome proliferator activated receptor delta): Potency 13.8006 uM; Ratio Potency (uM) 16.7198 uM
- PPARG (peroxisome proliferator activated receptor gamma): Ratio Potency (uM) 9.77004 uM
- AR (androgen receptor): Ratio Potency (uM) 14.6183 uM
- NR1H4 (nuclear receptor subfamily 1 group H member 4)
- NFE2L2 (NFE2 like bZIP transcription factor 2): Potency 21.6899 uM
- RXRA (retinoid X receptor alpha): Potency 31.6228 uM
